regulation of ascospore formation
Candidozyma auris, Gene Ontology annotations

Any process that modulates the frequency, rate or extent of ascospore formation. An example of this process is found in Saccharomyces cerevisiae.

Identifier: GO:0034307
Parent terms: is a regulation of cell cycle process; is a regulation of sexual sporulation resulting in formation of a cellular spore; is a regulation of cell development
Regulates: regulates ascospore formation
Child terms with annotated genes: positive regulation of ascospore formation (1); negative regulation of ascospore formation (1)
Aspect: biological process
Evidence codes: IEA electronic annotation

Genes annotated directly (1):
- B9J08_002544: acts upstream of or within, IEA

Further genes annotated to more specific terms (2):
B9J08_003856 B9J08_002223
